# primary miRNA processing

Organism: Homo sapiens
Source: Harmonizome dataset GO Biological Process Annotations 2025
Set type: biological process
Association: gene-biological process associations from curated gene annotations
Measurement: association by literature curation

Any process involved in the conversion of a primary microRNA transcript into a pre-microRNA molecule. (Gene Ontology, GO_0031053)

Genes (13):
- DGCR8 (DGCR8 microprocessor complex subunit)
- METTL3 (methyltransferase 3, N6-adenosine-methyltransferase complex catalytic subunit)
- SMAD3 (SMAD family member 3)
- PUS10 (pseudouridine synthase 10)
- NCBP2 (nuclear cap binding protein subunit 2)
- NCBP1 (nuclear cap binding protein subunit 1)
- SRSF3 (serine and arginine rich splicing factor 3)
- SRRT (serrate, RNA effector molecule)
- DDX5 (DEAD-box helicase 5)
- SMAD1 (SMAD family member 1)
- DROSHA (drosha ribonuclease III)
- SMAD2 (SMAD family member 2)
- HNRNPA2B1 (heterogeneous nuclear ribonucleoprotein A2/B1)

Link: http://amigo.geneontology.org/amigo/term/GO:0031053
